GO term: mitophagy
Species: Dictyostelium discoideum
Database: Gene Ontology annotations
Description: The selective autophagy process in which a mitochondrion is degraded by macroautophagy.
Identifier: GO:0000423
Synonyms: macromitophagy
Parent terms: is a autophagy of mitochondrion; is a macroautophagy
Aspect: biological process
Evidence codes: IBA biological aspect of ancestor; IEA electronic annotation; ISS sequence or structural similarity

Genes annotated directly (2):
- DDB_G0288989 (hypothetical protein): involved in, IBA; IEA
- phbB (hypothetical protein): involved in, ISS

Genes annotated directly: involved in, IBA (15):
- atg1 (ULK family protein kinase)
- atg17 (autophagy-related protein 17)
- atg4-1 (autophagy protein 4)
- atg4-2 (autophagy protein 4)
- atg5 (autophagy protein 5)
- atg6A (autophagy protein 6)
- atg6B (autophagy protein Apg6 family protein)
- atg7 (E1-like enzyme family protein)
- atg8 (autophagy protein 8)
- atg9 (autophagy protein 9)
- DDB_G0269162 (hypothetical protein)
- DDB_G0271538 (LISK family protein kinase)
- DDB_G0278627 (hypothetical protein)
- DDB_G0283753 (hypothetical protein)
- DDB_G0290491 (MAP1-LC3 domain-containing protein)
